Transcription factor: Arx (aristaless related homeobox)
Species: Mus musculus
Database: DoRothEA, low-confidence levels D and E
Confidence scale: A (highest, curated) to E (lowest, predicted from motifs or co-expression)

Confidence E, positive mode of regulation (394):
Vwa5b2, Klk1b16, Csn3, Crmp1, Ccdc116, Klk1b11, Trim75, Dtna, Atp1a2, Snx31, Tnnc2, Dstyk, Hepacam2, Bnip5, Cylc1, Tmem163, Alpi, Klrb1f, Cdkn2c, Slc13a2, Ctse, Isx, Carmil1, Zfp64, Eml4,
Slc51a, Tmem221, Kcnt2, Ppef1, Lrrc26, Rpl10l, Cep128, Gria3, Klk1b27, Mctp1, Syt5, Ranbp17, Slc5a12, Yipf4, Tacc2, Serpini2, Mthfd2l, Mfn1, Cdk13, Tjp2, Muc20, Klf14, Cfap74, Mat2b, Itgav,
Dnm3, Dhx15, Frem2, Mtfp1, Vwa3b, Sytl4, Nbea, Zmynd8, Nono, Necab2, Pth2r, Sostdc1, Ccdc187, Gabrb3, Calcrl, Msi2, Triqk, Chmp7, Ccdc33, Misp, Cast, Serpina6, Cacng6, Pcdha8, Serpina11,
Bhlhe40, Nfatc3, Septin10, Akp3, Lyg2, Oxa1l, C1ql2, Dixdc1, Angptl2, Nr2e1, Slu7, Etl4, Tmem181a, Tmem126a, Wwc2, Rbfox1, Klrb1, Gria1, Sash1, Ppp1r12a, Bcl6, Tnni2, Spaca3, Awat2, Klb,
Slco1a1, Eda, Alppl2, Celf3, Sel1l3, Sec23b, Xpot, Fitm2, Aptx, Tfdp2, Gnl3, Sin3a, Foxa2, Cacna1s, Mkln1, Eif3f, Cer1, Cfap65, Dpp8, Pclo, Cfap90, Foxj1, Shox2, Dnaaf3, Baz1a,
Ccnb1ip1, Chic1, Shoc2, Riiad1, Rpp25, Crh, Bfar, Polr3b, Myef2, Add1, Prr30, Ikzf4, Myo1h, Ripk3, Etf1, Elmo1, Slc17a6, Trip4, Klhl9, Nans, Scg3, Ptdss1, Slco1a6, Ift70a1, Erich5,
Zar1l, Mab21l1, Fabp2, Scap, Serpina7, Pank2, Ndufs1, Rundc3a, Or5m9b, Zfp65, Pccb, Slc5a9, Armc8, Cds1, Nrbp1, Wdhd1, Etfrf1, Cep112, Cped1, Gja8, Vwf, Erc2, Krtap5-2, Kdm4c, Hhatl,
Sstr3, Fgd3, Nxn, Gar1, Fcer1a, Opn5, Guca2b, Cckbr, Fezf2, Rab30, Clec7a, Neurod1, Osbpl1a, Galnt10, Mthfs, Acvrl1, Klk1b26, Adgrg7, Ctxn3, Zfp672, Rtn1, Klk1b4, Mycbp2, Mfsd12, Klk1b9,
Ptgs1, Jsrp1, Klk1b8, Vezt, Txk, Tram2, Ssh1, Klrb1b, Prkar1a, Il17rd, Shf, Gc, Lmo3, Pth, Zc4h2, Klk1b21, Irx2, Med15, Anapc16, Tlx1, Crb1, Klk1, Mrpl22, Rabep2, Klrb1c,
Akap9, Rgma, Ranbp9, Gabra1, Otop3, Fn1, Cacng3, Slf2, Utp14b, Vars2, Chi3l1, Grik1, Btbd8, Fam240a, Impg2, Chga, Spata3, Mark3, Actl7a, Atf6b, Myo3b, Alkbh5, Lmo1, Tsc22d1, Bpifb1,
Slco1a4, Amd1, Dlc1, Zpbp, Crls1, Senp1, Sec16b, Ampd1, Gfm1, St8sia3, Palld, Tgm5, Tnni1, Myt1, Klk1b5, Gkn2, Ppp1r3a, Ppp2r3a, Tff2, Meiob, Kif20b, Ovch2, Klk1b22, Amer3, Pax4,
Kmt2e, Clip1, Dlk1, Elf3, Ppp1r1b, Lipf, Fut9, Smyd1, Slco1a5, Slc6a19, Zfp365, Gnpnat1, Shroom3, Pate4, Myod1, Erich3, Usp11, Tmem179, Gjb6, Myf6, Krtap4-7, Lekr1, Nek11, Or5m9, Atf7ip2,
Ppp1r8, Col4a6, Cacng1, Pam, Mast4, Dock10, Eps8l3, Slc22a1, Tsg101, Mecom, Eif1b, Gcg, Mmp19, Tomm70a, Cd320, Ccr6, Klk12, Prmt6, Myadml2, Dmd, Mroh2a, Csrp3, Pcdha7, Ms4a8a, Tmem236,
Chrna4, Galnt16, Mrln, Cyp4f40, Lbx1, Dld, Lrrc23, Tmx4, Smarcad1, Ift70a2, Stap1, Smarca4, Insm1, Klk1b24, Rgs22, Elac2, Klk1b1, Atp12a, Mthfsl, Lgals8, Ppp2r5e, Ogdh, Focad, Casr, Cyp4f14,
Kdm5c, Spmip9, Tmem132d, Slc12a8, Rbmy, Pdha1, Art4, Chgb, P2ry13, Lypd6b, Picalm, Irx4, Fut1, Smpx, Camk2b, Mrps28, Tub, Galnt14, Kcnh1, Mgmt, Klk1b3, Ice2, Mgst1, Nkx2-2, Wipi2,
Cacng4, Amd2, Ubap1, Enc1, Baiap3, Ift70b, Utp14a, Defb18, Klrb1a, Cyp4f15, Khdc3, Mcm3ap, Fbp2, Sst, Spry1, Dck, Tm4sf5, Depdc5, D630039A03Rik
